# preaxial polydactyly II

Organism: Danio rerio
Source: Alliance of Genome Resources disease annotations
Evidence codes: IEA electronic annotation

A polydactyly characterized by the presence of 3 phalanges within the thumb that has material basis in heterozygous mutation in the ZRS, a regulatory element of SHH, on chromosome 7q36.

Associated genes (3):
- lmbr1 (limb development membrane protein 1): implicated via orthology, IEA based on LMBR1 (Hsa)
- shha (sonic hedgehog signaling molecule a): implicated via orthology, IEA based on SHH (Hsa)
- shhb (sonic hedgehog signaling molecule b): implicated via orthology, IEA based on SHH (Hsa)

Identifier: DOID:0060986
Synonyms: polydactyly of a triphalangeal thumb; POLYDACTYLY OF TRIPHALANGEAL THUMB; PPD2; TPT; TPT-PS syndrome; triphalangeal thumb with polydactyly
Parent terms: is a autosomal dominant disease; is a Congenital Foot Deformities; is a Preaxial Polydactyly
